immunoglobulin complex, circulating
Homo sapiens, Harmonizome dataset GO Cellular Component Annotations 2015

An immunoglobulin complex that is secreted into extracellular space and found in mucosal areas or other tissues or circulating in the blood or lymph. In its canonical form, a circulating immunoglobulin complex is composed of two identical heavy chains and two identical light chains, held together by disulfide bonds. Some forms of are polymers of the basic structure and contain additional components such as J-chain and the secretory component. (Gene Ontology, GO_0042571)

Link: http://amigo.geneontology.org/amigo/term/GO:0042571
Set type: cellular component

Genes (1):
- JCHAIN (joining chain of multimeric IgA and IgM)
